Organism: Homo sapiens
Source: Harmonizome dataset GO Biological Process Annotations 2023
Set type: biological process
Association: gene-biological process associations from curated gene annotations
Measurement: association by literature curation

Genes (6):
- ECE1 (endothelin converting enzyme 1)
- GATA3 (GATA binding protein 3)
- NIPBL (NIPBL cohesin loading factor)
- SHROOM2 (shroom family member 2)
- STRA6 (signaling receptor and transporter of retinol STRA6)
- TBX1 (T-box transcription factor 1)

Gene list: ear development
The process whose specific outcome is the progression of the ear over time, from its formation to the mature structure. The ear is the sense organ in vertebrates that is specialized for the detection of sound, and the maintenance of balance. Includes the outer ear and middle ear, which collect and transmit sound waves; and the inner ear, which contains the organs of balance and (except in fish) hearing. Also includes the pinna, the visible part of the outer ear, present in some mammals. (Gene Ontology, GO_0043583)
Link: http://amigo.geneontology.org/amigo/term/GO_0043583
